Organism: Homo sapiens
Source: Orphanet rare diseases and associated genes

Associated genes (1):
- STUB1 (STIP1 homology and U-box containing protein 1): disease-causing germline mutation(s) (loss of function), PMID:24312598 PMID:24742043 PMID:25258038

Disease: Autosomal recessive cerebellar ataxia due to STUB1 deficiency
A rare hereditary ataxia characterized by progressive truncal and limb ataxia resulting in gait instability. Dysarthria, dysphagia, nystagmus, spasticity of the lower limbs, mild peripheral sensory neuropathy, cognitive impairment and accelerated ageing have also been associated.
Identifier: ORPHA:412057
Parent terms: is a Autosomal recessive cerebellar ataxia; is a Rare syndromic intellectual disability without multiple congenital anomalies/dysmorphic syndrome
